Structure: chemosensory neuron of dorsal triple row bristle
Species: Drosophila melanogaster
Database: Alliance of Genome Resources curated wild-type expression
Description: Chemosensory neuron innervating a dorsal triple row chemosensory bristle.
Identifier: FBbt:00100104
Synonyms: dorsal triple row bristle chemosensory neuron
Parent terms: is a gustatory receptor neuron of the wing

Genes expressed here (2):
- Ir52a (Ionotropic receptor 52a): (adult stage, in situ reporter) PMID:25123314
- pros (prospero): (pupal stage P5, in situ reporter) PMID:10777805; (pupal stage P6, in situ reporter) PMID:10777805
